# gga-miR-211

Organism: Gallus gallus
Source: miRDB v6.0
Method: targets predicted by MirTarget, scored from 50 to 100; a score above 80 is most likely real

Predicted targets, score 80 to 90 (150):
- PPP2R2C (protein phosphatase 2 regulatory subunit Bgamma)
- CCDC110 (coiled-coil domain containing 110)
- IGDCC3 (immunoglobulin superfamily DCC subclass member 3)
- BCL11A (BCL11 transcription factor A)
- GEN1 (GEN1, Holliday junction 5' flap endonuclease)
- RCBTB2 (RCC1 and BTB domain containing protein 2)
- LIN54 (lin-54 DREAM MuvB core complex component)
- RPS6KA5 (ribosomal protein S6 kinase A5)
- DLG5 (discs large MAGUK scaffold protein 5)
- MON2 (MON2 homolog, regulator of endosome-to-Golgi trafficking)
- MFN2 (mitofusin 2)
- MATN3 (matrilin 3)
- RAB23 (RAB23, member RAS oncogene family)
- TROVE2 (TROVE domain family member 2)
- CTNND2 (catenin delta 2)
- ADAMTS6 (ADAM metallopeptidase with thrombospondin type 1 motif 6)
- CETN3 (centrin 3)
- RIT2 (Ras like without CAAX 2)
- NFATC3 (nuclear factor of activated T-cells 3)
- SEC63 (SEC63 homolog, protein translocation regulator)
- ZFHX3 (zinc finger homeobox 3)
- NOD1 (nucleotide binding oligomerization domain containing 1)
- STXBP5 (syntaxin binding protein 5)
- RECQL (RecQ like helicase)
- EDN2 (endothelin 2)
- TRMT13 (tRNA methyltransferase 13 homolog)
- SYT9 (synaptotagmin IX)
- SLC9A7 (solute carrier family 9 member A7)
- SH3BGRL (SH3 domain binding glutamate rich protein like)
- DLX1 (distal-less homeobox 1)
- ADRA2C (adrenoceptor alpha 2C)
- GPR12 (G protein-coupled receptor 12)
- NRBF2 (nuclear receptor binding factor 2)
- LOC770026 (OX-2 membrane glycoprotein-like)
- CHORDC1 (cysteine and histidine rich domain containing 1)
- KATNAL1 (katanin catalytic subunit A1 like 1)
- IPO5 (importin 5)
- TRIP11 (thyroid hormone receptor interactor 11)
- SPINT1 (serine peptidase inhibitor, Kunitz type 1)
- MAGI1 (membrane associated guanylate kinase, WW and PDZ domain containing 1)
- ARVCF (armadillo repeat gene deleted in velocardiofacial syndrome)
- SH3BP5 (SH3 domain binding protein 5)
- RAD51B (RAD51 paralog B)
- CCDC88A (coiled-coil domain containing 88A)
- RPS6KA3 (ribosomal protein S6 kinase A3)
- RBFOX3 (RNA binding fox-1 homolog 3)
- ATRN (attractin)
- SMS (spermine synthase)
- GABRA1 (gamma-aminobutyric acid type A receptor alpha1 subunit)
- RNF170 (ring finger protein 170)
- PDZK1IP1 (PDZK1 interacting protein 1)
- RAB10 (RAB10, member RAS oncogene family)
- RALGPS1 (Ral GEF with PH domain and SH3 binding motif 1)
- PUM2 (pumilio RNA binding family member 2)
- SCNN1G (sodium channel epithelial 1 gamma subunit)
- LPCAT2 (lysophosphatidylcholine acyltransferase 2)
- FARP1 (FERM, ARH/RhoGEF and pleckstrin domain protein 1)
- ANO6 (anoctamin 6)
- PTPRT (protein tyrosine phosphatase, receptor type T)
- DLG1 (discs large MAGUK scaffold protein 1)
- NTN4 (netrin 4)
- FAM168B (family with sequence similarity 168 member B)
- MEGF9 (multiple EGF like domains 9)
- PPP1CC (protein phosphatase 1 catalytic subunit gamma)
- FHOD3 (formin homology 2 domain containing 3)
- IGSF9B (immunoglobulin superfamily member 9B)
- CCNT2 (cyclin T2)
- OPRK1 (opioid receptor kappa 1)
- IGF2R (insulin like growth factor 2 receptor)
- HAPLN1 (hyaluronan and proteoglycan link protein 1)
- MYT1 (myelin transcription factor 1)
- MYOCD (myocardin)
- NUP210 (nucleoporin 210)
- PPP1R8 (protein phosphatase 1 regulatory subunit 8)
- ANAPC10 (anaphase promoting complex subunit 10)
- EZR (ezrin)
- RPS19BP1 (ribosomal protein S19 binding protein 1)
- ZFYVE26 (zinc finger FYVE-type containing 26)
- GPRIN3 (GPRIN family member 3)
- RHOT1 (ras homolog family member T1)
- GMFB (glia maturation factor beta)
- BTAF1 (B-TFIID TATA-box binding protein associated factor 1)
- MLF1 (myeloid leukemia factor 1)
- PABPN1L (poly(A) binding protein nuclear 1 like, cytoplasmic)
- JAKMIP2 (janus kinase and microtubule interacting protein 2)
- SLC18A2 (solute carrier family 18 member A2)
- KIFC2 (kinesin family member C2)
- WWC3 (WWC family member 3)
- ITGA2 (integrin subunit alpha 2)
- RIMS2 (regulating synaptic membrane exocytosis 2)
- SF3B5 (splicing factor 3b subunit 5)
- ANKFY1 (ankyrin repeat and FYVE domain containing 1)
- DCUN1D3 (defective in cullin neddylation 1 domain containing 3)
- EXOSC10 (exosome component 10)
- CREB3L2 (cAMP responsive element binding protein 3 like 2)
- GRAMD1B (GRAM domain containing 1B)
- KLF12 (Kruppel-like factor 12)
- USP12-like (ubiquitin specific peptidase 12-like)
- VGLL3 (vestigial like family member 3)
- CRTAM (cytotoxic and regulatory T-cell molecule)
- CSMD3 (CUB and Sushi multiple domains 3)
- MTMR1 (myotubularin related protein 1)
- PLA2G15 (phospholipase A2 group XV)
- ZBTB20 (zinc finger and BTB domain containing 20)
- PPP1R2 (protein phosphatase 1 regulatory inhibitor subunit 2)
- LIMA1 (LIM domain and actin binding 1)
- SLC38A12 (solute carrier family 38 member 12)
- FUT9 (fucosyltransferase 9)
- PLXDC2 (plexin domain containing 2)
- ASXL3 (additional sex combs like 3, transcriptional regulator)
- ADAMTS15 (ADAM metallopeptidase with thrombospondin type 1 motif, 15)
- ITPR2 (inositol 1,4,5-trisphosphate receptor type 2)
- MRPL3 (mitochondrial ribosomal protein L3)
- ADHFE1 (alcohol dehydrogenase, iron containing 1)
- RAB11AL (RAB11A like member RAS oncogene family)
- BCR (BCR activator of RhoGEF and GTPase)
- NEURL1 (neuralized E3 ubiquitin protein ligase 1)
- ZFHX4 (zinc finger homeobox 4)
- ATP10B (ATPase phospholipid transporting 10B (putative))
- CAPN9 (calpain 9)
- MCEE (methylmalonyl-CoA epimerase)
- FSHB (follicle stimulating hormone beta subunit)
- ZNF521 (zinc finger protein 521)
- BMP10 (bone morphogenetic protein 10)
- GPD1L (glycerol-3-phosphate dehydrogenase 1 like)
- THAP6 (THAP domain containing 6)
- ABL2 (ABL proto-oncogene 2, non-receptor tyrosine kinase)
- ADAMTS9 (ADAM metallopeptidase with thrombospondin type 1 motif 9)
- TPRG1L (tumor protein p63 regulated 1-like)
- NR3C2 (nuclear receptor subfamily 3 group C member 2)
- PLD4 (phospholipase D family member 4)
- TADA2B (transcriptional adaptor 2B)
- NAT8L (N-acetyltransferase 8 like)
- CAMK1D (calcium/calmodulin dependent protein kinase ID)
- EEF1E1 (eukaryotic translation elongation factor 1 epsilon 1)
- GABRD (gamma-aminobutyric acid type A receptor delta subunit)
- ATP9A (ATPase phospholipid transporting 9A (putative))
- RAB10L (Ras-related protein Rab-10-like)
- GOSR1 (golgi SNAP receptor complex member 1)
- SALL3 (spalt like transcription factor 3)
- LOC427948 (putative olfactory receptor 10AC1-like)
- FGF20 (fibroblast growth factor 20)
- CHN2 (chimerin 2)
- SMYD3 (SET and MYND domain containing 3)
- AKR1E2 (aldo-keto reductase family 1 member E2)
- IDS (iduronate 2-sulfatase)
- DLX5 (distal-less homeobox 5)
- ANKRD27 (ankyrin repeat domain 27)
- TLCD5D (TLC domain containing 5D)
- ADAMTSL2 (ADAMTS like 2)

Predicted targets, score 90 to 100 (119):
ANKRD13C MAFK REEP2 SNAP47 TMEM120A NOVA1 AACS TOX3 C2CD2 AGPAT4 LAMP1 ANKRD13A SMG7 C6orf89 AP2A2 ZNF592 PNPLA3 NBEA SLC1A6 ADPRH DNAAF9 RERE C19orf12 BIN1 LARGE1
FBN2 ACSL4 CLMP PTPN21 EPHA7 MARCHF4 NTRK2 ANKMY2 SKIDA1 INO80D MAP1LC3B TMOD3 XRN1 CCDC6 ERBIN GPBP1L1 EXOC6B XYLT1 COX10 STX18 ST7 TMEM50B INSIG1 PIK3IP1 SHISA5
ELL2 ADPRHL2 RASA3 BICC1 SPOPL CREB5 ONECUT2 DVL2 ZNF423 CAMK2N1 ALKBH1 NTM AP3M1 TCF12 DNAJC13 RAB22A SAMD4A SPRED1 EPHA5 GLI2 NUBP2 GMIP RNF128 ANGPTL7 XKR6
JPH3 SH3PXD2A ARL8B ZNF800 ADAMTS5 DMTF1 SLC10A7 EPHB2 ITPR1 ST8SIA1 MGAT3 TM6SF1 TFAP2B IRF6 BIRC6 GLIS3 CD2AP ZCCHC24 TBC1D4 CSE1L PDHX HGSNAT ZBTB7C SZRD1 SIRT1
P2RY14 BMPR1A SLC38A7 TPPP AP1S2 ARRDC4 SLC12A7 ACOD1 SCML2 CRKL ATF2 EPGN ABRAXAS2 DPM2 RABGAP1L HAPSTR1 FRS2 CGNL1 VCL

Transcript models since retired from RefSeq, score 80 or more (171):
XM_001233410, XM_001234538, XM_004935074, XM_004936179, XM_004938330, XM_004938794, XM_004939804, XM_004941723, XM_004942264, XM_004943320, XM_004943321, XM_004943322, XM_004943394, XM_004946986, XM_004946990, XM_004946993, XM_004949280, XM_004949281, XM_004949282, XM_004949283, XM_004949285, XM_004949286, XM_004949382, XM_004950820, XM_015274333,
XM_015274336, XM_015274341, XM_015275834, XM_015276099, XM_015276101, XM_015276182, XM_015276183, XM_015276421, XM_015276428, XM_015276456, XM_015277145, XM_015277146, XM_015277408, XM_015277409, XM_015277519, XM_015277523, XM_015277530, XM_015277561, XM_015277606, XM_015277608, XM_015277610, XM_015278173, XM_015278174, XM_015278175, XM_015278176,
XM_015278177, XM_015278178, XM_015278179, XM_015278205, XM_015278645, XM_015278646, XM_015278647, XM_015278648, XM_015278767, XM_015278901, XM_015278902, XM_015279699, XM_015279781, XM_015279783, XM_015279854, XM_015280251, XM_015280252, XM_015280412, XM_015280413, XM_015280426, XM_015280430, XM_015280432, XM_015280443, XM_015280444, XM_015280445,
XM_015280446, XM_015280448, XM_015280450, XM_015280556, XM_015280597, XM_015281094, XM_015281665, XM_015282980, XM_015282981, XM_015282982, XM_015284959, XM_015284964, XM_015284965, XM_015284966, XM_015284967, XM_015284971, XM_015285179, XM_015285185, XM_015285194, XM_015285826, XM_015285827, XM_015286046, XM_015286063, XM_015286613, XM_015286614,
XM_015286616, XM_015286808, XM_015287355, XM_015287398, XM_015287550, XM_015287564, XM_015287964, XM_015288648, XM_015288813, XM_015289594, XM_015289787, XM_015289803, XM_015289804, XM_015289805, XM_015289809, XM_015289811, XM_015289812, XM_015289813, XM_015289814, XM_015289818, XM_015290300, XM_015290301, XM_015290302, XM_015290617, XM_015291008,
XM_015291186, XM_015291402, XM_015291565, XM_015291567, XM_015291610, XM_015291611, XM_015291612, XM_015291613, XM_015292274, XM_015292324, XM_015292400, XM_015292433, XM_015292438, XM_015293043, XM_015293052, XM_015293054, XM_015293637, XM_015294033, XM_015294823, XM_015294906, XM_015294907, XM_015294910, XM_015294913, XM_015295168, XM_015295171,
XM_015295172, XM_015295173, XM_015295682, XM_015295971, XM_015296519, XM_015296783, XM_015296784, XM_015296785, XM_015296786, XM_015296788, XM_015297107, XM_015297142, XM_015298555, XM_015300112, XM_015301620, XM_015302302, XM_413790, XM_414420, XM_415687, XM_417344, XM_420892
